outer dense plaque of desmosome
Homo sapiens, Gene Ontology annotations

The desmosomal part containing plakoglobins, plakophilins, the N-termini of desmoplakins, as well as the cytoplasmic tails of the desmosomal cadherins, which together attach the plaque to the plasma membrane.

Identifier: GO:0090636
Parent terms: is a cellular anatomical structure; part of desmosome
Aspect: cellular component
Evidence codes: ISS sequence or structural similarity

Genes annotated directly (1):
- VCL (vinculin): located in, ISS
